Compound: MOXONIDINE
Species: Homo sapiens
Database: DGIdb

Targets (4):
- ADRA2A (adrenoceptor alpha 2A): agonist; DTC, GuideToPharmacology, TTD
- ADRA2B (adrenoceptor alpha 2B): agonist; GuideToPharmacology, TTD
- ADRA2C (adrenoceptor alpha 2C): agonist; GuideToPharmacology, TTD
- NISCH (nischarin): agonist; ChEMBL
